# sulfameter

Organism: Homo sapiens
Source: DSigDB
Evidence: approved drug, PubChem bioassay activity

Targets (2):
- APOBEC3G (apolipoprotein B mRNA editing enzyme catalytic subunit 3G)
- ITGA4 (integrin subunit alpha 4)
